# MP_ABNORMAL_VITAMIN_ABSORPTION

Organism: Mus musculus
Source: MSigDB 2026.2.Mm, Mammalian Phenotype Ontology

any anomaly in the ability to take in any of a group of organic substances, present in food, that are essential to normal metabolism

Members (5):
Pitpna, Rbp2, Slc19a3, Slc23a1, Slc44a4

Exact source: MP:0001671
